# Dystonia, Dopa-Responsive, due to Sepiapterin Reductase Deficiency

Organism: Homo sapiens
Source: DisGeNET, all sources
Class: Disease or Syndrome

Score 0.3 or more (1):
- SPR (sepiapterin reductase)

Score below 0.1, mostly text-mined (9):
- GCH1 (GTP cyclohydrolase 1)
- ARAF (A-Raf proto-oncogene, serine/threonine kinase)
- CHI3L1 (chitinase 3 like 1)
- TPP1 (tripeptidyl peptidase 1)
- IL6 (interleukin 6)
- PLXNA2 (plexin A2)
- PTS (6-pyruvoyltetrahydropterin synthase)
- VEGFA (vascular endothelial growth factor A)
- MCEE (methylmalonyl-CoA epimerase)

UMLS: C0268468
